Organism: Gallus gallus
Source: Gene Ontology annotations
Aspect: biological process
Evidence codes: IEA electronic annotation

Genes annotated directly (1):
- HLCS (holocarboxylase synthetase): involved in, IEA

GO term: response to biotin
Any process that results in a change in state or activity of a cell or an organism (in terms of movement, secretion, enzyme production, gene expression, etc.) as a result of a biotin stimulus.
Identifier: GO:0070781
Synonyms: response to Bios IIB; response to coenzyme R; response to vitamin B7; response to vitamin H
Parent terms: is a response to vitamin; is a response to nitrogen compound; is a response to oxygen-containing compound
